# TTN (titin)

Organism: Homo sapiens
Source: KEA3, Cheng.PPI library
Content: binding partners compiled by Cheng and colleagues

Interacting proteins (84):
POMP CLIP4 CAPN3 UGP2 ATP5F1D ENO3 SMURF2 UBE2I SH3GLB1 P2RY12 AMOT ANKRD2 NEO1 FHL1 PYGM NEK9 TRIM63 PUF60 TTC3 ABLIM2 ACTN4 PTPRD FHL2 NEB ACTN2
RYR1 FSTL1 DYSF HLA-DRB1 ANK1 ACTN1 ASH2L ACTN3 EXOSC10 MYH9 CALM1 TAB2 PARD3 CHD4 MYBPH RPSA DNAJB5 GABARAP TCAP MYOM2 MYOM1 ITGB1BP2 OPTN OBSL1 MYBPC2
RPL12 ITGB5 DFFA CCT6A FNDC3B MCRS1 HSPA1A SGCG MAST2 ASF1B FN1 JPH1 ANKRD23 PHGDH OBSCN VDAC1 ACTA1 MYBPC1 ANKRD1 VAV2 ENO1 C1QTNF9 ABLIM1 NBR1 LIMS1
SF1 MYBPC3 DDX56 CRYAB KRT17 ANKRD28 RNF167 DNAJB6 FLNA
